# cellular lipid catabolic process

Organism: Homo sapiens
Source: Harmonizome dataset GO Biological Process Annotations 2023
Set type: biological process
Association: gene-biological process associations from curated gene annotations
Measurement: association by literature curation

The chemical reactions and pathways resulting in the breakdown of lipids, as carried out by individual cells. (Gene Ontology, GO_0044242)

Genes (24):
PLD2, SIRT2, PPARD, PLBD2, NUDT19, LIPG, LPIN2, ACOT8, PLBD1, ENPP2, ACADL, FAAH, MGST2, PLA2G15, PLD1, ACOX1, LPIN3, SMPDL3B, ABHD12, CYP1B1, ANGPTL3, LPIN1, APOA2, PNLIPRP2

Link: http://amigo.geneontology.org/amigo/term/GO_0044242
